Chronic myeloproliferative disorder
Homo sapiens, DisGeNET, curated associations

UMLS: C1292778
Class: Neoplastic Process

Associated genes (19):
- MPL (MPL proto-oncogene, thrombopoietin receptor): score 0.50; CGI; 0 papers
- KIT (KIT proto-oncogene, receptor tyrosine kinase): score 0.48; CGI; 0 papers
- JAK3 (Janus kinase 3): score 0.40; CGI; 0 papers
- CENPE (centromere protein E): score 0.31; GENOMICS_ENGLAND; 0 papers
- LIG4 (DNA ligase 4): score 0.31; GENOMICS_ENGLAND; 1 papers
- ATR (ATR checkpoint kinase): score 0.30; GENOMICS_ENGLAND; 0 papers
- CDC6 (cell division cycle 6): score 0.30; GENOMICS_ENGLAND; 1 papers
- CENPF (centromere protein F): score 0.30; GENOMICS_ENGLAND; 1 papers
- IGF1 (insulin like growth factor 1): score 0.30; GENOMICS_ENGLAND; 1 papers
- ORC1 (origin recognition complex subunit 1): score 0.30; GENOMICS_ENGLAND; 1 papers
- ORC4 (origin recognition complex subunit 4): score 0.30; GENOMICS_ENGLAND; 1 papers
- PCNT (pericentrin): score 0.30; GENOMICS_ENGLAND; 0 papers
- XRCC4 (X-ray repair cross complementing 4): score 0.30; GENOMICS_ENGLAND; 1 papers
- TRAIP (TRAF interacting protein): score 0.30; GENOMICS_ENGLAND; 1 papers
- WDR4 (WDR4 tRNA N7-guanosine methyltransferase non-catalytic subunit): score 0.30; GENOMICS_ENGLAND; 1 papers
- ORC6 (origin recognition complex subunit 6): score 0.30; GENOMICS_ENGLAND; 1 papers
- GMNN (geminin DNA replication inhibitor): score 0.30; GENOMICS_ENGLAND; 1 papers
- CDT1 (chromatin licensing and DNA replication factor 1): score 0.30; GENOMICS_ENGLAND; 1 papers
- ATRIP (ATR interacting protein): score 0.30; GENOMICS_ENGLAND; 0 papers
